TCF12 (transcription factor 12)
Homo sapiens, ChEA3 tissue library, adipose

Content: genes co-expressed with the factor in samples of this tissue

Co-expressed genes (300):
ZZZ3, ZNF148, STAG1, TRPM7, DNAJC13, N4BP2, TAF2, ATP11C, PPIP5K2, AFF4, KLF12, TPP2, ZBTB38, CHM, SPAST, PRKD3, CAMSAP2, KITLG, SMARCAD1, FNDC3A, SMARCA5, SMAD5, RB1CC1, TRIM2, BLTP3B,
ANKIB1, TEX10, TMEM65, WASHC4, KIDINS220, BMP2K, TOGARAM1, VPS8, SRPK2, IFT80, RBM27, PPP2R3A, ZFR, ZC3H12C, NCKAP1, CDC27, SENP1, DOCK7, HCFC2, ZBTB41, LATS1, SEC31A, PCNX4, PDS5A, FBXO30,
ACAP2, BTBD7, QSER1, AP3B1, BBX, FKTN, CLTC, RPS6KC1, TRIP12, TGS1, SOCS5, GTF3C4, SPAG9, APPBP2, APPL1, VCPIP1, ARHGAP5, LIN54, SMC6, GPSM2, RALGAPB, ANKRD50, TP53BP1, NCOA3, PHF20L1,
ARFGEF1, MINDY2, DIP2B, USP46, SLC12A2, MAN2A1, SKIC3, XIAP, IKZF2, ZNF623, CCDC6, MED13, ZBTB24, STAM2, MIB1, EFR3A, INTS8, RIMOC1, NPAT, RAB8B, XRN2, DPY19L3, ZMYM4, UBR5, ITCH,
ICE1, OSBPL8, PIBF1, CHML, NEK1, TASOR, RNF111, VIRMA, ERCC6L2, SLC26A2, FBXO38, RAPGEF6, CHIC1, SEC24A, LRP6, IFT81, BNC2, ZDBF2, KDM1B, TMOD3, KLHL28, SETX, SOCS4, DZIP3, TBC1D19,
MTDH, TNKS, CAND1, EIF2AK4, GMPS, ZNF644, DIS3, BBS9, ZEB1, TRAPPC11, RBM12, BEND6, ADAM10, PHF20, NF1, MTX3, MAP4K5, TENT5A, LTN1, TNFRSF19, MTREX, JMY, ANKRD13C, LRCH2, ZNF184,
SLC35F5, BCLAF1, GPR161, EIF4G3, CLOCK, TTC3, KDM5A, NUP58, ZNF280C, XPO4, PRDM5, ANKRD28, PTAR1, XRN1, SLC39A10, FRS2, LRRC58, ZNF81, CDK19, TRMT5, RLIM, RNMT, ZBTB11, RBFOX2, SLMAP,
USP37, SP3, REV3L, UBE3A, XPR1, NCOA2, UGGT1, USP45, ATG2B, TENT4B, RC3H2, SOCS6, ARHGAP12, OTULIN, SLK, CHD6, TMEM181, EXOC8, ATM, APC, CSNK1G3, RAB3GAP2, FNDC3B, SPG11, PSME4,
JAK1, PTPN13, PWWP2A, PRRC1, PDS5B, ZNF354C, ZC3H14, RASSF8, MKLN1, HDLBP, ZFP91, RIF1, ANKRD17, WDFY1, GULP1, DYNC2H1, CD109, FNIP1, SLF1, MATR3, PAPOLG, ZNF484, TUT7, CDK13, ZNF800,
ATP7A, BRWD3, HYCC1, PPP6R3, DCAF17, PRPF40A, GNAI3, LRIG3, HACD4, CPLANE1, SNX18, YES1, CEP290, RELCH, SCLT1, UTP20, IQGAP1, CAMK2D, CEP83, WDR44, MAP3K7, TWSG1, ALS2, C14orf132, PHACTR2,
UTP25, TMEM87B, STT3B, EMSY, MED17, ADAM17, SYT11, PDE7B, MSH6, CAPRIN1, MAP4K4, BDP1, CDK17, PXK, CEP350, SEC24B, BACH1, ATF6, ZBED6, CDC42BPA, BRAF, PDP1, NUFIP2, TMEM67, SGTB,
ZMYM1, TRAF6, ARMC9, PLEKHA5, MAP1B, ZFYVE9, PIK3C2A, UBE4A, SPICE1, KLHL9, NIBAN1, PPP1CB, TRIP11, HECTD1, SEC23IP, SEL1L, WWTR1, COPB1, ZDHHC20, TMTC3, OSBPL3, STRN3, DDX6, AP4E1, SNX14
